# HOXD12 (homeobox D12)

Organism: Homo sapiens
Source: ChEA3 tissue library, retina
Content: genes co-expressed with the factor in samples of this tissue

Co-expressed genes (300):
PCNPP3 PLAC1 IMMP1LP2 NKX3-2 SFRP1 CTB-60B18.15 IFNA1 CDC42EP3 RP11-373E16.1 SLC20A1 XKR3 CPA3 HTATSF1P2 TMEM233 CGB8 IFNWP19 MAMSTR COL13A1 ALX1 NRGN NIFKP3 SH2D1B DNMBP SH2B3 RAB27B
NRP1 CT476828.11 CT476828.22 CTB-60B18.6 PHLDA1 RP11-100G15.7 RP11-201K10.3 GIP ADAMTSL1 RP11-370B6.1 IGKV1OR-2 EEF1B2P5 ARTN RP11-241F15.1 AMIGO2 CDC37P1 RP11-1018J11.1 CGB2 CDRT15P1 MT2A STC2 FMNL1 INHBA ANXA2 KCNIP3
C1QTNF2 AC138645.1 RP11-396M11.1 CFAP45 MEMO1P1 MMP2 MYOF EVI2A ISM1 RP11-123C5.5 ARL4C FOXM1 GLIS1 FAM167A RP11-402P6.12 CMKLR2 RP11-58A17.3 RP11-864G5.1 SYNJ2 CST2 LPCAT2 PTPN22 VPS26A NMT2 FOSL1
NHERF2 IGKV1D-22 CTD-2533K21.2 ALG1L6P CTD-2228K2.2 RUNX2 STEAP1B LMNA AK3P4 AXL DUX4L51 MGAT5B HSF2BP GATA3 RP11-529A4.4 AGTR1 STEAP1 RP11-58A11.2 RP11-54F2.1 PCDHGA11 MT1E RP11-121C1.1 SDC1 ERLIN1 NR2F2
GPR39 CAV1 RPL29P30 PSMD4P1 IFNE ANO10 HEXIM1 RP11-756P10.1 DYSF FOXD1 PCDHGC5 CCBE1 BMAL2 TMEM270 GLTP SPOCK1 HPCAL1 RP11-443P15.2 RPS6KA2 ARHGAP18 CALHM2 TMEM171 S100A16 RP11-686D22.3 RP11-540D14.8
CBLN3 UCN2 RP11-295P22.2 ELK3 VEGFC RARG MLPH ABLIM3 SIX1 RIN1 RP5-849L7.1 ATP8B1 RP11-564P9.1 EMP3 DCBLD1 C12orf75 RP11-114H23.3 TLR4 CYP2F2P ZNF603P PHLDA2 HCG4B SLC26A4 STEAP3 CAMK1G
MSRB3 AC098828.3 IFIT3 RP11-125O5.2 PRR16 TMEM71 VN1R92P TNS2 RP11-101E5.7 RAD21L1 GCNT1 CCR7 PML TM4SF1 KCTD4 BAG3 AC009238.8 STAT6 RP11-370I10.4 CBR3 CSF1 ITGB1 CIMAP1D GLIPR1 BAX
ABC13-48559800H2.1 NLRP10 FST CORO1C S100A3 CH507-42P11.2 RGS4 PCED1B CCL24 ANTXR2 CFL1 YWHABP2 TWIST2 PXN AOX1 CCDC85B GOLGA8H RP11-298A10.1 ANKRD1 PCDHB8 ATP5MC1P4 BCAR1P1 AC096582.9 GBP3 AKR1C3
RP11-1070B7.2 IKBKE RPS26P6 SH3BP4 MTMR11 XKRX C1QTNF9B P2RX6P AC108463.2 FXYD5 FHOD1 DRAP1 FOXC2 KCNN4 DCBLD2 FHL2 RP11-874G11.1 VIM SNRPEP4 TAX1BP3 NT5E WSB2 RP11-740N7.4 CCNJL C11orf68
RP11-241F15.7 HMGB3P24 AC009237.17 AC009238.7 RP11-989E6.13 RPL23AP68 ADK DLX5 P2RX6 RP13-347D8.7 TEKT4 RAP1BP1 SUMO2P17 RP11-478L17.1 FAH FLOT1 TRAM2 MTX1LP TFDP1 MME GJD3 GPAT3 NACC1 SERINC2 NMI
CCDC192 RP11-96J15.1 PLXNA4 RP11-214K3.25 PKM CCDC9B DAMA-236L13.20 CREB3L2 VEPH1 UGCG GNAI2 IGFBP6 RP11-509M23.1 KIFBP BP-21264C1.1 NIBAN2 LXN RP11-350J20.9 AC016831.3 RGS20 CMTM7 TRGV4 UBA7 RP11-544O24.2 SNX18P26
ECM1 NPM1P9 CMTM6 EDEM1 KCNK2 ADGRL4 RASA3 LGALS1 CLMP WNT10B CATSPERQ PLEKHN1 MYLK2 LA16C-13E4.3 NR2F1 CCDC190 RP11-351O2.2 KIAA1549L ITPKA TNFRSF1A RP11-927P21.4 CAPN2 TRIM6 IL1B HMGA1
